Gene list: Activated NOTCH1 Transmits Signal to the Nucleus
Species: Homo sapiens
Database: Harmonizome dataset Reactome Pathways 2024
Link: https://reactome.org/PathwayBrowser/#/R-HSA-2122948
Set type: pathway
Association: protein-pathway associations from curated pathways
Measurement: association by literature curation

Genes (31):
ADAM10, ADAM17, APH1A, APH1B, ARRB1, ARRB2, CNTN1, DLK1, DLL1, DLL4, DNER, DTX1, DTX2, DTX4, ITCH, JAG1, JAG2, MIB1, MIB2, NCSTN, NEURL1, NEURL1B, NOTCH1, NUMB, PSEN1,
PSEN2, PSENEN, RPS27A, UBA52, UBB, UBC
